# calcium/calmodulin-dependent protein kinase activity

Organism: Aspergillus nidulans FGSC A4
Source: Gene Ontology annotations
Aspect: molecular function
Evidence codes: IBA biological aspect of ancestor; IDA direct assay; IEA electronic annotation; IMP mutant phenotype; ISS sequence or structural similarity

Calmodulin-dependent catalysis of the reactions: ATP + a protein serine = ADP + protein serine phosphate; and ATP + a protein threonine = ADP + protein threonine phosphate. This activity require the presence of calcium-bound calmodulin.

Genes annotated directly (3):
- cmkA: enables, IDA PMID:2835766; IDA PMID:9013558; IMP PMID:9013558; IBA; 1 more
- ANIA_08827 (protein cmkC): enables, IDA PMID:10988293; ISS PMID:10988293
- ANIA_03065 (calmodulin-dependent protein kinase cmkB): enables, IDA PMID:10988293; IBA; IEA; ISS PMID:10988293

Identifier: GO:0004683
Synonyms: Ca2+/CaM-dependent kinase activity; calcium- and calmodulin-dependent protein kinase activity; calmodulin regulated protein kinase activity; calmodulin-dependent protein kinase activity
Parent terms: is a protein serine/threonine kinase activity
